Organism: Homo sapiens
Source: miEAA, GO Annotations indirect mature

microRNAs (47):
- hsa-miR-548w
- hsa-miR-548ad-5p
- hsa-miR-582-3p
- hsa-miR-548ap-5p
- hsa-miR-548h-5p
- hsa-miR-3945
- hsa-miR-548ay-5p
- hsa-miR-548aq-5p
- hsa-miR-513b-5p
- hsa-miR-612
- hsa-miR-548ae-5p
- hsa-miR-548b-5p
- hsa-miR-5787
- hsa-miR-548am-5p
- hsa-miR-3187-5p
- hsa-miR-5193
- hsa-miR-548n
- hsa-miR-1285-3p
- hsa-miR-548ar-5p
- hsa-miR-5189-5p
- hsa-miR-660-3p
- hsa-miR-892b
- hsa-miR-548y
- hsa-miR-335-5p
- hsa-miR-548ab
- hsa-miR-548o-5p
- hsa-miR-548bb-5p
- hsa-miR-1281
- hsa-miR-510-3p
- hsa-miR-548j-5p
- hsa-miR-6815-3p
- hsa-miR-192-5p
- hsa-miR-6860
- hsa-miR-548as-5p
- hsa-miR-548au-5p
- hsa-miR-124-3p
- hsa-miR-5196-3p
- hsa-miR-548d-5p
- hsa-miR-6862-5p
- hsa-miR-4253
- hsa-miR-548i
- hsa-miR-548c-5p
- hsa-miR-4719
- hsa-miR-548a-5p
- hsa-miR-559
- hsa-miR-4505
- hsa-miR-548ak

microRNA set: neurotransmitter receptor activity involved in regulation of postsynaptic cytosolic calcium ion concentration (GO:0099583)
